Organism: Homo sapiens
Source: Harmonizome dataset CTD Gene-Chemical Interactions
Set type: chemical
Association: gene-chemical associations by manual literature curation
Measurement: association by literature curation

Genes (8):
BAX, BCL2, BCL2L1, BCO2, CAT, CCND1, PTGS2, RELA

Gene list: Lutein
A carotenol that has formula C40H56O2. (Chemical Entities of Biological Interest Ontology, CHEBI_28838)
Link: http://ctdbase.org/detail.go?type=chem&acc=D014975
